Organism: Homo sapiens
Source: Harmonizome dataset PFOCR Pathway Figure Associations 2023
Set type: pathway

Genes (9):
- ALDH1A1 (aldehyde dehydrogenase 1 family member A1)
- ALDH1A2 (aldehyde dehydrogenase 1 family member A2)
- ALDH1A3 (aldehyde dehydrogenase 1 family member A3)
- CYP26A1 (cytochrome P450 family 26 subfamily A member 1)
- CYP26B1 (cytochrome P450 family 26 subfamily B member 1)
- CYP26C1 (cytochrome P450 family 26 subfamily C member 1)
- LRAT (lecithin retinol acyltransferase)
- RARA (retinoic acid receptor alpha)
- RARB (retinoic acid receptor beta)

Gene list: PMC3161159__F1
Retinoid metabolic pathway (Pathway Figure Optical Character Recognition, )
Study: PMC3161159
Link: https://pfocr.wikipathways.org/figures/PMC3161159__F1.html
